Organism: Homo sapiens
Source: PTMsigDB
Category: kinase substrate sites from in vitro kinase-to-phosphosite screens

Substrates and sites (87):
- ENO3 (enolase 3): T19
- RPL12 (ribosomal protein L12): T128
- CCT3 (chaperonin containing TCP1 subunit 3): T421
- SF3A1 (splicing factor 3a subunit 1): S506
- CAPZB (capping actin protein of muscle Z-line subunit beta): T186
- SRRM2 (serine/arginine repetitive matrix 2): S1152
- KRAS (KRas proto-oncogene, GTPase): T158
- EEF2 (eukaryotic translation elongation factor 2): S38
- CCT8 (chaperonin containing TCP1 subunit 8): S143
- LIMCH1 (LIM and calponin homology domains 1): S45
- RRP1B (ribosomal RNA processing 1B): S404
- TIMM13 (translocase of inner mitochondrial membrane 13): S57
- KRT18 (keratin 18): T404
- ANXA2 (annexin A2): T31; T163; T55
- PSMB1 (proteasome 20S subunit beta 1): S195
- CFL1 (cofilin 1): T88; T91
- ERH (ERH mRNA splicing and mitosis factor): T4; T11
- UBA1 (ubiquitin like modifier activating enzyme 1): T642
- GIGYF2 (GRB10 interacting GYF protein 2): S189; T188
- HSP90B1 (heat shock protein 90 beta family member 1): T155
- H3-5 (H3.5 histone): T45
- BAG3 (BAG cochaperone 3): T242
- EEF1D (eukaryotic translation elongation factor 1 delta): T125
- SFPQ (splicing factor proline and glutamine rich): S283
- HNRNPH1 (heterogeneous nuclear ribonucleoprotein H1): S281
- SLC7A5 (solute carrier family 7 member 5): T45
- PEBP1 (phosphatidylethanolamine binding protein 1): S109
- THRAP3 (thyroid hormone receptor associated protein 3): T230
- TMPO (thymopoietin): T137
- EIF5A (eukaryotic translation initiation factor 5A): S15; S23; T17
- SSRP1 (structure specific recognition protein 1): T4
- ACTN4 (actinin alpha 4): S507
- CARS1 (cysteinyl-tRNA synthetase 1): S117
- RUVBL2 (RuvB like AAA ATPase 2): T3; T7
- SEPTIN7 (septin 7): T425
- CTNND1 (catenin delta 1): S230; T869
- ATP5F1A (ATP synthase F1 subunit alpha): S176
- CAT (catalase): S517; T511
- Q58FF6: S34
- HNRNPA2B1 (heterogeneous nuclear ribonucleoprotein A2/B1): T140
- PKM (pyruvate kinase M1/2): T454
- CLINT1 (clathrin interactor 1): T211; T215
- EIF3D (eukaryotic translation initiation factor 3 subunit D): T177
- NAP1L4 (nucleosome assembly protein 1 like 4): S53; T58
- ALDOA (aldolase, fructose-bisphosphate A): T255
- USP24 (ubiquitin specific peptidase 24): T2559
- TJP1 (tight junction protein 1): T1087
- PSMD4 (proteasome 26S subunit ubiquitin receptor, non-ATPase 4): S358
- CHORDC1 (cysteine and histidine rich domain containing 1): T199
- EIF5 (eukaryotic translation initiation factor 5): T227
- EIF2S3 (eukaryotic translation initiation factor 2 subunit gamma): T41
- RAB13 (RAB13, member RAS oncogene family): S164
- SFN (stratifin): T175
- EPRS1 (glutamyl-prolyl-tRNA synthetase 1): T745
- SHTN1 (shootin 1): T455
- PA2G4 (proliferation-associated 2G4): T386
- HDGF (heparin binding growth factor): S239; T184
- MTA2 (metastasis associated 1 family member 2): T453
- RPS3 (ribosomal protein S3): T242
- RPS29 (ribosomal protein S29): S9
- MATR3 (matrin 3): T155
- CDV3 (CDV3 homolog): S8; T4
- TMSB10 (thymosin beta 10): S12
- EXOSC4 (exosome component 4): T80
- PRDX4 (peroxiredoxin 4): S73
- RPS11 (ribosomal protein S11): T6
- RANGAP1 (Ran GTPase activating protein 1): T60
- RPL18 (ribosomal protein L18): S140
- ACACA (acetyl-CoA carboxylase alpha): S835
- SERPINB1 (serpin family B member 1): S72
- NRAS (NRAS proto-oncogene, GTPase): T158
- CFL2 (cofilin 2): T88; T91
- RPS20 (ribosomal protein S20): T6
- PHGDH (phosphoglycerate dehydrogenase): S362; T78; T361
- PPA1 (inorganic pyrophosphatase 1): T246
- TUFM (Tu translation elongation factor, mitochondrial): S116; T107; T430; T433; T278
- NUCLEOLIN (nucleolin multifunctional protein): S595; T583; T464
- OGA (O-GlcNAcase): S848
- HNRNPUL1 (heterogeneous nuclear ribonucleoprotein U like 1): S398; T393
- RPS14 (ribosomal protein S14): T140
- CD2AP (CD2 associated protein): S463
- HNRNPU (heterogeneous nuclear ribonucleoprotein U): T535; T563; T513
- TPI1 (triosephosphate isomerase 1): T214; T28; T173; T176
- HSP90AB1 (heat shock protein 90 alpha family class B member 1): T616; T637
- HSP90AA1 (heat shock protein 90 alpha family class A member 1): T624; T495
- FSCN1 (fascin actin-bundling protein 1): T239
- PABPC1 (poly(A) binding protein cytoplasmic 1): T379

Kinase: MINK1 (misshapen like kinase 1)
